# calcium-mediated signaling

Organism: Homo sapiens
Source: miEAA, miRPathDB GO Biological process mature

microRNAs (6):
- hsa-miR-1-3p
- hsa-miR-125a-5p
- hsa-miR-126-3p
- hsa-miR-187-3p
- hsa-miR-34c-5p
- hsa-miR-4670-5p
